Organism: Homo sapiens
Source: Harmonizome dataset GO Biological Process Annotations 2025
Set type: biological process
Association: gene-biological process associations from curated gene annotations
Measurement: association by literature curation

Genes (22):
- PEF1 (penta-EF-hand domain containing 1)
- TMED2 (transmembrane p24 trafficking protein 2)
- TRAPPC12 (trafficking protein particle complex subunit 12)
- TRAPPC5 (trafficking protein particle complex subunit 5)
- TRAPPC6A (trafficking protein particle complex subunit 6A)
- TRAPPC8 (trafficking protein particle complex subunit 8)
- KLHL12 (kelch like family member 12)
- PREB (prolactin regulatory element binding)
- TRAPPC1 (trafficking protein particle complex subunit 1)
- PDCD6 (programmed cell death 6)
- TRAPPC4 (trafficking protein particle complex subunit 4)
- CSNK1D (casein kinase 1 delta)
- TRAPPC2L (trafficking protein particle complex subunit 2L)
- SAR1A (secretion associated Ras related GTPase 1A)
- TRAPPC2 (trafficking protein particle complex subunit 2)
- TRAPPC11 (trafficking protein particle complex subunit 11)
- PPP6C (protein phosphatase 6 catalytic subunit)
- ZNF547 (zinc finger protein 547)
- CUL3 (cullin 3)
- TRAPPC3 (trafficking protein particle complex subunit 3)
- SAR1B (secretion associated Ras related GTPase 1B)
- TMED10 (transmembrane p24 trafficking protein 10)

Gene set: COPII vesicle coating
The addition of COPII proteins and adaptor proteins to ER membranes during the formation of transport vesicles, forming a vesicle coat. (Gene Ontology, GO_0048208)
Link: http://amigo.geneontology.org/amigo/term/GO:0048208
